Transcription factor: DMRT1 (doublesex and mab-3 related transcription factor 1)
Species: Homo sapiens
Database: ChEA3 tissue library, upper GI
Content: genes co-expressed with the factor in samples of this tissue

Co-expressed genes (300):
CNOT7P2, MTCYBP4, SUCLA2P1, NPM1P18, SCRT2, RP11-356O24.1, ANP32BP3, NTS, RP11-571F15.2, TCN2, FEZF1, RP1-152L7.8, HBG1, RPL12P30, CTB-134H23.3, RP4-673D20.6, TRBC2, GTSF1, MANBA, USP12, TXNL4B, MDH1B, NIPAL4, TMOD1, RPL12P37,
HRG, RP5-1022E24.6, ZNF8-ERVK3-1, STRADB, PLPPR3, EVC2, HBB, SNCA, LRRC46, BNIP3L, ZNF675, ADIPOR1, RP4-665N4.4, MB21D2, PSTPIP1, CISD2, PAH, RP5-882O7.1, OR7E162P, ANXA7, IRAK1BP1, ZNF524, PCSK7, PPIL6, TXNDC2,
GON7, SPA17, NME9, PTS, DRAM2, BPGM, OTUD3, C14orf119, ZNF271P, FAAH2, RBMY2FP, USH2A, HLA-F, RP4-539M6.19, WNT7A, PDGFC, TTC12, DFFB, DNAAF3, ENOX2, KCNK6, FAHD2A, RP11-119H12.1, SBK1, MAT2B,
PEX12, HMGN5, TMEM176A, FNDC4, PLA2G7, TRIM62, RUVBL1, GPX6, PEX16, SLC5A12, RP11-134E15.2, RBX1, ELMOD1, KLHL32, FERRY3, PPP1R3D, GRIN2B, OR7A5, KCNJ5, AGGF1P8, KCNJ6, GIPC2, ZNF496, PTMAP2, PXMP2,
OPRM1, RP5-1000K24.2, CREG1, SMARCA4, SELENBP1, CACNG2, PHAX, MED15P9, IRX3, UBA52, RNASEK-C17orf49, F8A3, MAD2L1BP, AC019109.1, GYPB, LRRC72, KLHDC1, DLGAP3, OR7A17, POU2F2, GRAMD1B, CD180, GID8, GLRX2, LMOD2,
TNRC18P2, ANKRD20A7P, PPM1A, PHOSPHO1, PPP1R1A, SUZ12, RPH3A, HAGH, SLC38A9, ZNF709, HBG2, CSMD3, RP11-128B16.5, MIMS2, VAMP4, DYDC2, CCDC60, BORCS8, RNF10, LHFPL3, SLC12A5, PHEX, KANK3, TMOD2, RBAK,
CD300E, POU2AF1, TRIM71, CCDC13, OR1N2, SOCS5P2, RP11-158I3.1, GNG7, BLVRB, GABRA2, HMGB1P37, ANKRD18DP, GABARAPL2, AFG3L1P, MPC2, MYL4, XKR6, SRCIN1, C16orf78, MROH9, MEGF11, COX6B1P4, RPF1, DCLK1, MIB2,
EXO5, OAZ1, EIF3EP2, PCDHGA5, GDPD4, ZMAT2, SLC25A39, EXOSC4, RP11-299H22.3, EEF1AKMT1, FAR2P1, GAD2, SPOP, OPRK1, LRRC77P, THAP9, ZNF317, TEX26, TBCB, DPH6, GAS2L2, PODNL1, EDAR, FIS1, HLA-V,
SEPHS1, UGT8, RP4-535B20.2, CTSLP2, GUK1, PRG4, RGS17, NLRP11, P4HA2, RP4-706A16.3, SEC14L3, GUSBP1, IFT22, PRDX2, RPL7P24, CARD10, DOK1, COA6, DCAF12, CENPW, TENT5C, S1PR3, TFB1M, STAP1, AGAP2,
PATE2, CIMAP3, INSM1, SMIM1, RNF125, VEZT, CCDC74B, HBA2, SPCS2, SUMO2, WSCD2, RPL23AP49, PWWP2B, SEPTIN4, CTNNAL1, SLC35F3, NLRC3, ANKLE1, MIEN1, SLC35G1, PRR22, RNF11, RPL21P71, KIAA0408, TMPRSS4,
FSD1, MXI1, ZNF585B, RP11-574M7.2, RNF182, MB, FEM1C, DNPH1, HSPA8P14, SLC12A3, PRDM14, NDUFB5P1, C11orf58, RNF144B, GRIA3, IFT81, GPR132, RPSAP15, AGBL4, KDSR, RAB13, AL138479.3, GPX1, SRSF8, RP4-775C13.1,
PARP11, APOBEC4, SIGLEC14, GREB1, TEKT1, RBMX2, FBXL2, UPF3A, CIMIP2A, TAF10, GABRA3, SEC11A, TMEM185B, RNFT2, TMPRSS13, COX4I1, PAX6, NAPG, MCOLN2, MRPL20, TMEM200C, SLC25A37, RP11-864G5.1, DMRTC1, ALAS2
